Organism: Danio rerio
Source: FishEnrichr library GO Biological Process GeneRIF Predicted zscore
Set type: genes predicted for the term from their co-expression with genes already linked to it

Genes (52):
aldh7a1, asic1a, atp1a1a.5, atp2a1, atp6v1h, cap2, cavin4b, chrnd, clcn2b, cxcl12a, diaph2, dner, flot1a, hsp70.3, hsp90aa1.2, irx3b, kat6a, lgr4, lnx1, lrp2a, lrp5, maoa, mef2ca, mfn2, msi2b,
npas4a, nr4a3, nsfa, nsmfb, olfm1a, pax8, ppp2r3a, rapsn, ren, rtn4b, sema6a, sgca, sim1a, slc12a3, slc26a6l1, slc4a2a, slc5a12, slc9a3.2, slit2, smyd1a, spon1b, spred2b, stac3, tcf7l2, tet3,
vcla, zmiz2

Set: potassium ion transport (GO:0006813)
